macrophage differentiation
Mus musculus, Gene Ontology annotations

The process in which a relatively unspecialized monocyte acquires the specialized features of a macrophage.

Identifier: GO:0030225
Synonyms: macrophage cell differentiation
Parent terms: is a myeloid leukocyte differentiation; is a mononuclear cell differentiation
Child terms with annotated genes: microglia differentiation (19)
Aspect: biological process
Evidence codes: IBA biological aspect of ancestor; IDA direct assay; IEA electronic annotation; IMP mutant phenotype; ISO sequence orthology; ISS sequence or structural similarity; NAS non-traceable author statement; TAS traceable author statement

Genes annotated directly (30):
- Abcg2 (ATP binding cassette subfamily G member 2 (Junior blood group)): acts upstream of or within, IMP (occurs in heart) PMID:20829509
- Casp8 (caspase 8): acts upstream of or within, IMP (occurs in bone marrow; results in acquisition of features of macrophage) PMID:15322156 | involved in, TAS PMID:18309324; IBA
- Cebpa (CCAAT/enhancer binding protein alpha): acts upstream of or within, IMP (results in acquisition of features of macrophage) PMID:15073037
- Cebpe (CCAAT/enhancer binding protein epsilon): acts upstream of or within, IMP PMID:11861297
- Cflar (CASP8 and FADD-like apoptosis regulator): involved in, IBA
- Csf1 (colony stimulating factor 1 (macrophage)): involved in, ISO
- Csf3 (colony stimulating factor 3 (granulocyte)): involved in, IBA
- Diaph3 (diaphanous related formin 3): acts upstream of or within, IMP PMID:26471482
- Eif2ak1 (eukaryotic translation initiation factor 2 alpha kinase 1): acts upstream of or within, IMP PMID:17932563
- Enpp1 (ectonucleotide pyrophosphatase/phosphodiesterase 1): involved in, IMP PMID:23717624
- Epsti1 (epithelial stromal interaction 1): acts upstream of or within, IMP PMID:29217193
- Fabp1 (fatty acid binding protein 1, liver): acts upstream of or within, ISS PMID:15466390
- Fosl2 (fos-like antigen 2): acts upstream of or within, IMP PMID:30181393; IDA PMID:31135379; IMP PMID:31135379
- Gab3 (growth factor receptor bound protein 2-associated protein 3): acts upstream of or within, IDA PMID:11739737
- Gata3 (GATA binding protein 3): involved in, IMP PMID:34644537
- Ifng (interferon gamma): involved in, ISO
- Ighe (Immunoglobulin heavy constant epsilon): involved in, ISO
- Il1rl1 (interleukin 1 receptor-like 1): involved in, IMP PMID:34644537
- Il33 (interleukin 33): involved in, IDA PMID:34644537
- L3mbtl3 (L3MBTL3 histone methyl-lysine binding protein): acts upstream of or within, IMP (occurs in liver) PMID:15889154
- Large1 (LARGE xylosyl- and glucuronyltransferase 1): acts upstream of or within, IDA PMID:25661440; IMP PMID:25661440
- Nfix (nuclear factor I/X): acts upstream of or within, IMP PMID:32183151
- Nkx2-3 (NK2 homeobox 3): acts upstream of or within, IMP PMID:10926756
- Npm1 (nucleophosmin 1): acts upstream of or within, ISO | involved in, IEA; ISO
- Plcb1 (phospholipase C, beta 1): involved in, NAS PMID:19850892
- Sirt1 (sirtuin 1): involved in, IMP PMID:22315447
- Spi1 (Spi-1 proto-oncogene): acts upstream of or within, IDA PMID:11980719 | involved in, IEA
- Spib (Spi-B transcription factor (Spi-1/PU.1 related)): acts upstream of or within, IDA PMID:11980719 | involved in, IEA
- Ucp2 (uncoupling protein 2 (mitochondrial, proton carrier)): involved in, IMP PMID:34644537
- Vegfa (vascular endothelial growth factor A): involved in, ISS; IEA; ISO

Genes annotated directly: involved in, IEA; ISO (6):
Arid3c, Bmp4, Cd4, Csf2, Il15, Socs1

Further genes annotated to more specific terms (18):
Nrros, Tlr2, Naglu, Itgam, App, Tlr4, Csf1r, Ccdc39, Myd88, Crb1, Ndp, Tspan2, Vps13a, Vps54, Nr3c1, Qki, Mfsd8, Gba1
